# GUGGUUC

Organism: Homo sapiens
Source: miEAA, miRBase Seed family mature

microRNAs (1):
hsa-miR-203a-5p
